Disease: X-Linked Dyskeratosis Congenita
Species: Homo sapiens
Database: DisGeNET, all sources
UMLS: C1148551
Class: Disease or Syndrome

Score 0.3 or more (7):
- DKC1 (dyskerin pseudouridine synthase 1)
- TERT (telomerase reverse transcriptase)
- TERC (telomerase RNA component)
- CD59 (CD59 molecule (CD59 blood group))
- NPM1 (nucleophosmin 1)
- TINF2 (TERF1 interacting nuclear factor 2)
- GAR1 (GAR1 ribonucleoprotein)

Score below 0.1, mostly text-mined (10):
RTEL1 PARN TPP1 F2R TP53 SHQ1 GOLPH3 DCLRE1B ACD TRUB1
